neuronal dense core vesicle membrane
Sus scrofa, Gene Ontology annotations

The lipid bilayer surrounding a neuronal dense core vesicle.

Identifier: GO:0099012
Parent terms: is a dense core granule membrane; part of neuronal dense core vesicle
Aspect: cellular component
Evidence codes: IEA electronic annotation

Genes annotated directly (1):
- SYT5 (synaptotagmin 5): is active in, IEA
